Transcription factor: SHOX2 (SHOX homeobox 2)
Species: Homo sapiens
Database: ChEA3 tissue library, hematopoietic
Content: genes co-expressed with the factor in samples of this tissue

Co-expressed genes (300):
DUSP5P1, DLX1, NKD2, VIT, CHST4, WNT6, ZNF444P1, PPP1R27, CTD-2228K2.1, CDRT15P2, SLC4A11, SDC2, PLPPR3, SNX18P5, CTD-2054N24.1, BOP1, NXF3, RP11-201K10.3, RECQL4, CYC1, SLC45A4, TEX15, SCRIB, CTD-3074O7.7, AHRR,
FCAMR, WBP1LP2, NTSR1, OR1F1, LAMP5, GOLGA2P3Y, BARX1, RPL8, CD70, KCNN2, CDKN2C, TSKS, RP11-640I15.2, TONSL, RRS1, ASS1, OR8R1P, TGFBR3L, KIRREL2, APOC2, RET, CYP1B1, SLC52A2, PODXL2, CENPB,
NCR3LG1, KIAA0930, EPB41L3, OCSTAMP, SEMA3G, GJD3, ITGAL, SASH1, TOMM40, HMX2, AC254995.1, CCAR2, ONECUT2, VARS1, RPP25, SATB2, GSTM3P1, EPOP, RP11-626A5.2, ELOVL3, CTD-2575K13.6, LILRP2, GU182353.1, CBX8, AP1S1,
LRG1, WNT10B, TBX20, GAL, ZIC2, FIBCD1, SP9, HMX3, ATRN, PRKDC, PSAT1, IRX3, RASA3, PPP1R3A, GOLGA8N, MCM4, XAGE1B, CLUH, PLPPR2, CCR2, LMNB2, RP11-5A19.5, PGAM1, ISOC2, ATP13A1,
FLRT1, UBE2SP2, EEF2, TSNARE1, RP13-1032I1.10, MEIS3P1, ABHD17AP6, HOXA13, ADAT3, TOP1MT, IGF2R, GOLGA8Q, MLLT1, KIFC1, LGR4, SLC39A7, HGH1, RPS9, SYMPK, DLX5, NACC1, SHISA7, SLC25A10, CES1, PABPC1,
JSRP1, PRELID2P1, UTF1, KHSRP, CT45A6, PTBP1, CEBPA, UBE2V1P3, RP11-54F2.1, MRC2, SLC7A2, XAGE1A, RPS2, PRAG1, CALM3, CACNA2D4, LMNB1, HAPLN4, HCN2, CDC50A, SPR, RP1-13D10.2, SNX18P7, EIF4A1, U2AF2,
GPAA1, KLHL17, GOLGA8J, ESRRA, GRIN2D, LL0XNC01-221F2.2, MAF1, CLEC11A, RP11-415I12.2, TGM5, KIFC2, DUXAP2, CTU1, BAG6, ALDH1L2, ESRRAP1, PRRC2A, PLEKHN1, RP11-350O14.18, SLC39A14, GAS6, STAR, ABHD17AP3, BMP8B, UQCRFS1P2,
AKR7A3, UNC93B3, LONP1, TSSK5P, PFDN6, PRELID1, GOLGA8EP, MYBPH, APOC4-APOC2, WDR5, GRK1, SLC33A2, LRRC14, NACC2, TRAP1, GLIS2, DDX43P3, DOT1L, RP11-108F13.2, KLF15, XPOT, FZD2, PRTN3, DNASE1L2, PRMT1,
PTPRN2, SLC25A24P2, TNPO2, HNRNPUL1, CLPTM1, DAZAP1, P4HB, FTH1P19, RPL6, RP11-573D15.1, LLNLR-304A6.2, IGLVIVOR22-1, ANKRD63, RRM2B, RPL7L1, PDCD2, PPP6R1, AJM1, CICP18, PREB, ABHD17A, TSPOAP1, ZBTB12, TTLL12, PPP5C,
C1QBP, ADGRA2, UPF1, PTDSS1, PSMD3, HSF1, EIF3H, PRDM13, TMEM198, SAPCD2, TIFAB, UBA52, AC234582.2, NOMO2, ATAD3A, NSMF, C11orf42, UBE2S, RP11-805F19.4, CCDC106, OPLAH, ERP29, MT1H, SIX5, YWHAG,
SNX18P8, RPL13A, KBTBD11, CHERP, RANGAP1, STIP1, UBE2M, GOLGA8S, REEP4, CBARP, KCNQ3, MTHFD1L, JAG2, SLC29A2, AC006486.9, MT1G, GTF2H4, CTD-3074O7.11, GANAB, NOC2L, ACTN4, TUBB7P, UBA2, SEPHS2, BCL2L12,
POLRMTP1, FUT7, EIF4G1, C8orf82, RP11-101E3.5, RP11-578F21.10, PTGES2, NELFB, PRPF19, GOLGA8M, SDF4, HIRA, REEP6, FBXL6, TMEM102, PLK1, MYADML2, SEC61A1, OXCT2, RP11-603B24.2, AP3D1, RANBP1, PPAN, LRRC59, SSRP1
